Organism: Drosophila melanogaster
Source: FlyEnrichr library GO Biological Process 2018
Set type: genes annotated to a Gene Ontology biological process

Genes (59):
aop ash1 ash2 Bap60 bsk CG18262 CG3198 CG4849 CG6686 CG7483 comm Dif Dp dpp Dref E2f1 Egfr erm eya Fer2 FoxK FoxL1 gcm hep Hipk
idc Kdm4A mago MED26 meng MRG15 N Nedd4 Nipped-B nito Nup358 Nup98-96 oc pan Phf7 PICK1 Pka-C1 pnt Pof pont pros puc Rae1 Rel repo
rho rin Sf3a2 swm Tak1 toy vilya vtd z

Gene list: positive regulation of macromolecule metabolic process (GO:0010604)
